Set: negative regulation of heart rate
Species: Homo sapiens
Database: Harmonizome dataset GO Biological Process Annotations 2023
Description: Any process that stops, prevents or reduces the frequency or rate of heart contraction. (Gene Ontology, GO_0010459)
Link: http://amigo.geneontology.org/amigo/term/GO_0010459
Set type: biological process
Association: gene-biological process associations from curated gene annotations
Measurement: association by literature curation

Genes (7):
AGTR2, FKBP1B, PLN, RNLS, SPTBN4, SPX, SRI
